GO term: opioid receptor binding
Species: Xenopus laevis
Database: Gene Ontology annotations
Description: Binding to an opioid receptor.
Identifier: GO:0031628
Parent terms: is a G protein-coupled receptor binding
Aspect: molecular function
Evidence codes: IEA electronic annotation

Genes annotated directly (2):
- npffr2.L (neuropeptide FF receptor 2 L homeolog): enables, IEA
- npffr2.S (neuropeptide FF receptor 2 S homeolog): enables, IEA
